Organism: Homo sapiens
Source: GenCC gene-disease validity submissions

Genes (3):
- SCN1B (sodium voltage-gated channel beta subunit 1): supportive (autosomal dominant, Orphanet) PMID:18464934
- SCN5A (sodium voltage-gated channel alpha subunit 5): supportive (autosomal dominant, Orphanet) PMID:12598077 PMID:19251209
- TRPM4 (transient receptor potential cation channel subfamily M member 4): supportive (autosomal dominant, Orphanet) PMID:19726882 PMID:20562447

Disease: progressive familial heart block
Identifier: MONDO:0019490
